microRNA set: ASH1L-AS1
Species: Homo sapiens
Database: miEAA, NPInter mature

microRNAs (11):
- hsa-miR-141-3p
- hsa-miR-184
- hsa-miR-18a-3p
- hsa-miR-18b-5p
- hsa-miR-200a-5p
- hsa-miR-3064-3p
- hsa-miR-423-5p
- hsa-miR-4735-5p
- hsa-miR-493-5p
- hsa-miR-6504-3p
- hsa-miR-744-3p
